Transcription factor: TFAP4 (transcription factor AP-4)
Species: Homo sapiens
Database: ChEA3 tissue library, prostate
Content: genes co-expressed with the factor in samples of this tissue

Co-expressed genes (300):
RAD51D, FAM227A, SCLY, NIBAN3, ANKS3, CTCFL, TMEM266, ZNF713, SLC7A14, ZNF101, SLC25A45, HYKK, TRIM73, SLC27A5, P2RX5-TAX1BP3, DHODH, SLC1A6, WDR31, ZNF500, TSLIG3C, KIF6, USHBP1, CYB5R5, RNFT2, ZNF169,
RP11-111M22.2, SFXN2, CACNG8, ZNF850, ZNF200, AP4S1, HINFP, ZNF793, P2RX4, PDZD7, C5AR2, GABPB2, SAG, ZNF8, CA5A, TCF23, ZBTB8B, MYO15A, ZNF667, FOXL2NB, SLC14A2, PDE6A, ACSF3, RP11-10O17.1, LRRC74B,
CTC-281F24.3, ANKS4B, EXOSC6, RP5-1000K24.2, IBA57, RILPL1, LINC02210, KIR3DX1, NLRC3, OLA1P3, CACNA1A, AC156455.2, ZC3H12D, SLC35E3, ZNF557, ZNF665, ZNF554, PTGES3L, RILPL2, SLC60A2, IL12RB1, C2orf81, ZNF382, ANKLE1, CCDC30,
CCDC40, TMEM116, MEFV, AL023806.1, RP11-307A17.2, SLC22A20P, PAAF1, CHST12, TTC7B, TRIM72, HCAR1, FAM221A, KLHL6, MSH5, LTO1, GADL1, NANOG, ZNF568, CFAP97D1, CRYBB2P1, TSPAN10, METTL22, MORN3, RPL32P3, ZNF891,
SCRG1, PLCXD1, RPS6KA5, ZNF519, SLC24A4, KCNJ5, TAF8, WTIP, ATCAY, CFAP221, MED9, LRRC57, DRC8, TCEANC2, BCAS4, CATSPERG, ZNF333, HERC2P5, SLFN12L, SPN, C15orf40, ALG11, GTF2IRD2, CCDC125, MYH7B,
ZNF70, METTL21A, HERC2P8, RP11-286N22.8, PABIR3, ZNF670-ZNF695, MTO1, ZNF445, CNKSR3, IKZF3, RP11-455G16.1, TRMT9B, ZBTB8A, ACOT11, SMYD4, DRC3, MAPKAPK5, CCDC157, ZNF383, GOLGA2P5, RP11-551L14.4, TMEM192, ZSCAN5A, ZNF85, CEP89,
LCTL, KIAA2012, ACBD7, POLN, DPY19L2P2, ZNF250, ZNF506, C12orf76, ZFP14, SMG1P7, PEX26, NUGGC, TLCD2, STK33, PCDHB1, TSSC2, C2CD3, C8orf34, KLRD1, ZNF674, PLA2G4C, TAC4, ZNF26, PCDHA4, ORAI2,
RPH3A, ZNF470, GPR137C, FFAR2, ARL10, TIPE1, ZNF835, RP11-308D16.2, DLEU1, SPATA6L, LIN28A, FBXW12, L3MBTL1, SZT2, ACTR3C, PIGL, TMEM213, OR7D2, CLN3, LRMDA, ACAP1, ABCA9, HELB, SLC37A2, C5AR1,
PPP5D1P, STRC, ZNF347, ASPA, CSF2RA, ZNF283, TEX9, GALR1, HEMK1, TCTN1, PCBD2, GPALPP1, ADGRD2, CATSPER2, NRDE2, ZNF660, ZFP42, SFI1, ZNF527, DNAL1, AGO3, ATXN3, POLR2J2, C4BPB, UBAP1L,
WDR73, TTC34, PCDHGA8, AKR1B15, IZUMO1, MRPS17P1, RNF125, ITK, ZNF556, TPH2, ARSG, KLHL33, ZNF321P, AC079753.4, CHST6, EFCAB6, SPATA17, ZBTB25, METTL8, TMEM120B, HIF3A, ZNF439, ABRAXAS1, CEP43, TMEM67,
OPRD1, ZNF774, DIP2C-AS1, CABP4, ACKR2, NECTIN4-AS1, RP11-454F8.2, PLEKHA5, ERVW-1, SCART1, MCF2L2, MYLK3, C4orf36, ZNF234, C12orf60, SSTR2, PMM2, ZNF675, CCR4, FCAR, ABCB5, CTD-2245F17.3, TOGARAM2, AL136097.1, ZNF619,
GPR82, GTF2IP7, UNC80, NMNAT1, GLIPR1L2, FUT1, ZNF431, POC1B, GATD1, SPIRE2, PLIN5, RYR3, ASPG, ABCC9, PDE4C, NPAP1, WHAMMP3, ST8SIA1, ODF2L, KCNJ6, ZNF785, FAM241A, TMC2, ZFP82, ZNF19
